Relations of Homo sapiens FAM241A in curated interaction databases, through Pathway Commons

FAM241A interacts with AGPAT3 (BioGRID) [PMID 33961781]; AHCYL1 (BioGRID) [PMID 35271311]; ANKLE2 (BioGRID) [PMID 35271311]; APH1A (BioGRID) [PMID 35271311]; AQP3 (BioGRID) [PMID 33961781]; ARL6IP5 (BioGRID) [PMID 33961781]; ASPH (BioGRID) [PMID 35271311]; ATP13A1 (BioGRID) [PMID 35271311]; ATP1A1 (BioGRID) [PMID 35271311]; ATP1B3 (IntAct/BioGRID) [PMID 26186194, 28514442, 33961781]; ATP5MC3 (BioGRID) [PMID 33961781]; BACE2 (BioGRID) [PMID 33961781]; BRI3BP (BioGRID) [PMID 35271311]; C3AR1 (IntAct/BioGRID) [PMID 28514442, 33961781]; CCDC51 (BioGRID) [PMID 33961781]; CD27 (IntAct/BioGRID) [PMID 26186194, 28514442]; CD40 (BioGRID) [PMID 33961781]; CLDND1 (BioGRID) [PMID 33961781]; CLEC10A (IntAct/BioGRID) [PMID 26186194, 28514442, 33961781]; CLPTM1 (BioGRID) [PMID 35271311]; COX18 (BioGRID) [PMID 33961781]; CYB5A (BioGRID) [PMID 35271311]; CYB5B (BioGRID) [PMID 33961781]; DAD1 (BioGRID) [PMID 33961781, 35271311]; DDOST (BioGRID) [PMID 35271311].
FAM241A interacts with ELAVL1 (BioGRID) [PMID 19322201]; EMC6 (BioGRID) [PMID 35271311]; ESYT1 (BioGRID) [PMID 33961781]; FAM210B (BioGRID) [PMID 33961781]; FAM241B (BioGRID) [PMID 33961781]; FKBP8 (BioGRID) [PMID 35271311]; FPR2 (IntAct/BioGRID) [PMID 28514442, 33961781]; FZD10 (IntAct/BioGRID) [PMID 28514442, 33961781]; FZD4 (BioGRID) [PMID 33961781]; GP5 (BioGRID) [PMID 33961781]; GPR12 (BioGRID) [PMID 33961781]; IFITM3 (BioGRID) [PMID 33961781]; IPPK (IntAct/BioGRID) [PMID 28514442]; KCNE1 (BioGRID) [PMID 33961781]; KLHL26 (BioGRID) [PMID 33961781]; LDAF1 (BioGRID) [PMID 33961781]; LINGO1 (IntAct/BioGRID) [PMID 28514442, 33961781]; LPAR1 (IntAct/BioGRID) [PMID 26186194, 28514442]; MACO1 (BioGRID) [PMID 35271311]; MAN1A1 (BioGRID) [PMID 33961781]; MAN1A2 (BioGRID) [PMID 33961781]; MAN1C1 (BioGRID) [PMID 33961781]; MFSD8 (BioGRID) [PMID 33961781]; MLEC (BioGRID) [PMID 35271311]; MMGT1 (BioGRID) [PMID 35271311].
FAM241A interacts with MOG (BioGRID) [PMID 33961781]; NAT14 (BioGRID) [PMID 33961781]; NIPAL1 (BioGRID) [PMID 33961781]; NRP1 (BioGRID) [PMID 33961781, 34709727]; OPRL1 (BioGRID) [PMID 33961781]; OST4 (BioGRID) [PMID 35271311]; PGRMC1 (BioGRID) [PMID 35271311]; PGRMC2 (BioGRID) [PMID 35271311]; PILRB (BioGRID) [PMID 33961781]; PLP1 (IntAct/BioGRID) [PMID 28514442]; POR (BioGRID) [PMID 35271311]; RABAC1 (BioGRID) [PMID 33961781]; REEP5 (IntAct/BioGRID) [PMID 28514442, 33961781]; REEP6 (BioGRID) [PMID 33961781]; RER1 (BioGRID) [PMID 35271311]; RETREG3 (BioGRID) [PMID 33961781]; RNF4 (BioGRID) [PMID 29180619]; RPN1 (BioGRID) [PMID 35271311]; RPN2 (IntAct/BioGRID) [PMID 28514442, 33961781, 34079125, 35271311]; RTN1 (IntAct/BioGRID) [PMID 28514442, 33961781]; RTN2 (BioGRID) [PMID 33961781]; RTN3 (BioGRID) [PMID 33961781]; RTN4 (IntAct/BioGRID) [PMID 26186194, 28514442, 33961781]; SGCD (IntAct/BioGRID) [PMID 26186194, 28514442, 33961781]; SGCZ (IntAct/BioGRID) [PMID 26186194, 28514442, 33961781].
FAM241A interacts with SLC4A2 (BioGRID) [PMID 35271311]; SPTLC2 (BioGRID) [PMID 33961781]; ST7 (BioGRID) [PMID 35271311]; STT3A (BioGRID) [PMID 35271311]; STUM (BioGRID) [PMID 33961781]; SVOPL (BioGRID) [PMID 33961781]; TACR3 (BioGRID) [PMID 33961781]; TM4SF5 (BioGRID) [PMID 33961781]; TMEM170A (BioGRID) [PMID 33961781]; TMEM208 (BioGRID) [PMID 33961781]; TMEM245 (BioGRID) [PMID 33961781]; TMEM258 (BioGRID) [PMID 26472760, 35271311]; TMEM38B (BioGRID) [PMID 35271311]; TMEM63C (BioGRID) [PMID 33961781]; TMT1B (BioGRID) [PMID 33961781]; TMX2 (BioGRID) [PMID 35271311]; TP53 (BioGRID) [PMID 32807901]; TPBG (BioGRID) [PMID 33961781]; TSPAN10 (BioGRID) [PMID 33961781]; TSPAN15 (BioGRID) [PMID 33961781]; TSPAN2 (IntAct/BioGRID) [PMID 28514442, 33961781]; TSPAN8 (BioGRID) [PMID 33961781]; VIPR1 (BioGRID) [PMID 33961781]; VIPR2 (IntAct/BioGRID) [PMID 28514442, 33961781]; ZACN (IntAct/BioGRID) [PMID 26186194, 28514442, 33961781].
FAM241A interacts with ZDHHC11 (IntAct/BioGRID) [PMID 28514442, 33961781].